GO0045121 membrane raft
Homo sapiens, miEAA, miRWalk GO mature

microRNAs (145):
hsa-let-7a-5p, hsa-let-7b-5p, hsa-let-7c-5p, hsa-let-7d-5p, hsa-let-7e, hsa-let-7e-5p, hsa-let-7g-5p, hsa-let-7i, hsa-let-7i-5p, hsa-miR-1-3p, hsa-miR-100-5p, hsa-miR-101-3p, hsa-miR-103a-3p, hsa-miR-106a-5p, hsa-miR-106b-5p, hsa-miR-10a-5p, hsa-miR-10b-5p, hsa-miR-122-5p, hsa-miR-1229-3p, hsa-miR-124-3p, hsa-miR-1256, hsa-miR-126-3p, hsa-miR-128-3p, hsa-miR-1296-5p, hsa-miR-1301-3p,
hsa-miR-130a-3p, hsa-miR-130b-3p, hsa-miR-132-3p, hsa-miR-133a-3p, hsa-miR-133b, hsa-miR-135a-5p, hsa-miR-143-3p, hsa-miR-145-5p, hsa-miR-146a-5p, hsa-miR-146b-5p, hsa-miR-148a-3p, hsa-miR-148b-3p, hsa-miR-149-5p, hsa-miR-150-5p, hsa-miR-151a-3p, hsa-miR-155-5p, hsa-miR-15a-5p, hsa-miR-15b-5p, hsa-miR-16-5p, hsa-miR-17-3p, hsa-miR-17-5p, hsa-miR-181a-5p, hsa-miR-181c-5p, hsa-miR-182-5p, hsa-miR-183-5p,
hsa-mir-186, hsa-miR-186-5p, hsa-miR-18a-3p, hsa-miR-18a-5p, hsa-miR-192-5p, hsa-miR-193b-3p, hsa-miR-195-5p, hsa-miR-196a-5p, hsa-miR-197-3p, hsa-miR-199a-3p, hsa-miR-199a-5p, hsa-miR-19a-3p, hsa-miR-19b-1-5p, hsa-miR-200c-3p, hsa-miR-203a-3p, hsa-miR-204-5p, hsa-miR-205-5p, hsa-miR-206, hsa-miR-20a-5p, hsa-miR-21-5p, hsa-miR-214-3p, hsa-miR-215-5p, hsa-miR-217-5p, hsa-miR-218-5p, hsa-miR-221-3p,
hsa-miR-222-3p, hsa-miR-224-5p, hsa-miR-23b-3p, hsa-miR-24-2-5p, hsa-miR-24-3p, hsa-miR-25-3p, hsa-miR-26a-5p, hsa-miR-26b-5p, hsa-miR-27a-3p, hsa-miR-27b-3p, hsa-miR-296-3p, hsa-miR-29a-3p, hsa-miR-29c-3p, hsa-miR-301b-3p, hsa-miR-30a-5p, hsa-miR-30b-5p, hsa-miR-30d-5p, hsa-miR-30e-5p, hsa-mir-31, hsa-miR-31-5p, hsa-miR-32-5p, hsa-miR-3200-3p, hsa-miR-320a-3p, hsa-miR-324-3p, hsa-miR-328-3p,
hsa-miR-330-5p, hsa-miR-331-3p, hsa-miR-335-5p, hsa-miR-339-5p, hsa-miR-33a-5p, hsa-miR-33b-5p, hsa-miR-340-5p, hsa-miR-342-3p, hsa-miR-346, hsa-miR-34a-5p, hsa-miR-34b-5p, hsa-miR-34c-5p, hsa-miR-361-5p, hsa-miR-373-3p, hsa-miR-375-3p, hsa-miR-421, hsa-miR-423-5p, hsa-miR-424-5p, hsa-miR-425-3p, hsa-miR-425-5p, hsa-miR-484, hsa-miR-504-5p, hsa-miR-505-3p, hsa-miR-516a-3p, hsa-miR-516a-5p,
hsa-miR-542-5p, hsa-miR-562, hsa-miR-590-3p, hsa-miR-615-3p, hsa-miR-622, hsa-miR-7-5p, hsa-miR-744-5p, hsa-miR-758-3p, hsa-miR-769-5p, hsa-miR-877-3p, hsa-miR-877-5p, hsa-miR-9-3p, hsa-miR-92a-3p, hsa-miR-92b-3p, hsa-miR-93-5p, hsa-miR-935, hsa-miR-96-5p, hsa-miR-98-5p, hsa-miR-99a-5p, hsa-miR-99b-5p
